Disease: Retinal Neovascularization
Species: Rattus norvegicus
Database: Rat Genome Database disease ontology annotations
Description: Formation of new blood vessels originating from the retinal veins and extending along the inner (vitreal) surface of the retina.
Identifier: DOID:9007748
Parent terms: is a retinal disease; is a Ocular Neovascularization
Evidence codes: IDA direct assay; IEP expression pattern; ISO sequence orthology

Genes annotated directly (16):
- Mtor (mechanistic target of rapamycin kinase): ISO PMID:25366488
- Itgav (integrin subunit alpha V): ISO PMID:12063036
- Cth (cystathionine gamma-lyase): ISO from CTD PMID:27273718
- Lrp1 (LDL receptor related protein 1): IEP PMID:16979164
- Sod1 (superoxide dismutase 1): ISO PMID:19142872
- Hif1a (hypoxia inducible factor 1 subunit alpha): treatment, ISO PMID:21414312
- Jam3 (junctional adhesion molecule 3): ISO PMID:15994945
- Vegfb (vascular endothelial growth factor B): ISO PMID:19369214
- Ndp (norrin cystine knot growth factor NDP): ISO from CTD PMID:29654250
- Ctcf (CCCTC-binding factor): ISO PMID:21896759
- Epha2 (Eph receptor A2): IDA PMID:16359662
- Serpinf1 (serpin family F member 1): treatment, ISO PMID:11867604
- Vegfa (vascular endothelial growth factor A): IDA PMID:12900522; IEP PMID:8859080; ISO PMID:23324288; 1 more
- Nf1 (neurofibromin 1): ISO from CTD PMID:29847659
- Hgf (hepatocyte growth factor): ISO PMID:17389513
- Il18 (interleukin 18): ISO PMID:17234681; ISO PMID:17562991
